Organism: Homo sapiens
Source: Enrichr library Rummagene signatures
Set type: gene sets mined from supplementary tables of open-access papers
Resource: https://rummagene.com/

Labelled up (217):
PA2G4, NDUFB3, ORC3, SRPK2, MSL1, SUFU, OAZ2, GADD45A, UBA5, GLUL, TMEM38B, ATP2B1, ZBTB38, OSBPL1A, PLA2G7, SLC22A13, SEC63, RWDD3, SUCLG1, NAV3, NSDHL, POLR2D, BCO1, TAX1BP1, CCR5,
SRSF2, ESCO2, RTF1, COX7A2P2, SNAPC5, ERCC6, TTC39A, AVL9, DNAJB11, MICALL2, ADA, CIAO3, TM4SF4, CNEP1R1, SORD, MEP1B, CFDP1, MTERF2, PTTG1IP, COMMD5, HNRNPDL, YWHAB, CADM2, USP16, HEXB,
RAP1GDS1, CYB5R5, AMN, FRG1, EIPR1, PCYT2, ARMC7, TMEM144, NDUFB8, RAP2C, POLDIP3, NBAS, S100A13, ARF1, ABCD3, CSNK2A3, ATRX, UBA3, LRPPRC, RAB7A, FADD, MED8, EIF5, PHF5A, HSPA5,
CRP, HOOK1, TAF3, TMEM168, EIF3H, DCTD, G3BP2, IMPA2, NOP58, CLEC16A, EIF3D, APPL1, TEF, PDZRN3, AMDHD2, DDX49, HINT3, RIOX2, RER1, CSNK2A1, FGD3, DHRSX, HTATSF1, RSRC1, SLC30A7,
HMGCS1, SRP14, GID8, FNIP2, MERTK, COMT, GSDME, MRPL51, TRNAU1AP, GNPTG, FARS2, SDAD1, GRPEL1, USP12, HRAS, DNAJC18, BCAR3, FGFBP1, CCDC51, SLC27A4, RSL1D1, WASHC4, GSTK1, AIMP1, DEGS2,
MRS2, SMAD1, CD47, MOGAT2, CCDC134, UBE2L5, HEATR3, CNRIP1, PHF6, PSMB1, CRAT, ARCN1, BRF1, EEPD1, PTPRR, AGK, DENND1B, FZR1, MSMO1, ELMOD2, CCDC28A, HIGD1A, SDR16C5, GREB1L, BRD7,
RGL1, OLFM4, PNOC, PCNX1, FYTTD1, ITGAV, KCTD5, COX7A2, CCDC167, MRPL27, RASSF3, PIK3C2A, ASB13, UCKL1, SKIL, PDLIM3, COQ5, TMCC3, CALCOCO2, SLBP, DNAJA3, UBE2L3, GRB2, PGRMC2, TATDN3,
SACK1F, NAXD, ZDBF2, BFAR, CARHSP1, MSI1, CRNKL1, ATP9B, GATA5, RNPS1, JOSD1, PDZK1, PLA2G15, CREB3L3, HEBP1, RANBP1, LIMD2, CD7, SLC35A1, TMEM45B, INSIG1, ANKRD28, ZBTB41, PTPRE, YWHAE,
RNF220, GPX4, PDZK1P1, PPARA, VTA1, LRATD1, PDK1, SLX4IP, KDM5A, PLPBP, GXYLT2, ANXA11, SLITRK6, ASNSD1, LTB4R, DRAM2, ZCCHC10

Set: PMC5359956-12864 2017 3625 MOESM1 ESM.xlsx-A14-WA14-4 UP
Study: PMC5359956
